# Reduced Male Mating Frequency MP:0001380

Organism: Mus musculus
Source: Enrichr library MGI Mammalian Phenotype Level 4 2024
Set type: genes associated with a phenotype
Resource: http://www.informatics.jax.org/

Genes (15):
- Csf1 (colony stimulating factor 1 (macrophage))
- Cyp19a1 (cytochrome P450, family 19, subfamily a, polypeptide 1)
- Esr1 (estrogen receptor 1 (alpha))
- Grin1 (glutamate receptor, ionotropic, NMDA1 (zeta 1))
- Kiss1r (KISS1 receptor)
- Lepr (leptin receptor)
- Lin28a (lin-28 homolog A)
- Nhlh2 (nescient helix loop helix 2)
- Nkx3-1 (NK3 homeobox 1)
- Npepps (aminopeptidase puromycin sensitive)
- Safb (scaffold attachment factor B)
- Slc12a2 (solute carrier family 12, member 2)
- Sp4 (trans-acting transcription factor 4)
- Strbp (spermatid perinuclear RNA binding protein)
- Trp73 (transformation related protein 73)
